Curated Gene Ontology annotations of one organism (part 3 of 10)
Evidence codes: EXP inferred from experiment; IC inferred by curator; IDA direct assay; IEP expression pattern; IGC genomic context; IGI genetic interaction; IMP mutant phenotype; IPI physical interaction; ISA sequence alignment; ISM sequence model; ISO sequence orthology; ISS sequence or structural similarity; NAS non-traceable author statement; ND no data; RCA reviewed computational analysis; TAS traceable author statement

detoxification of nitrogen compound (biological process, GO:0051410)
- ANIA_05696 (Uncharacterized protein): involved in, IDA PMID:23955366; involved in, IMP PMID:23955366

division septum site selection (biological process, GO:0000918)
- chsA: involved in, IGI with UniProtKB:P30583 PMID:15947204
- chsC: involved in, IGI with UniProtKB:P30584 PMID:15947204

dolichol-linked oligosaccharide biosynthetic process (biological process, GO:0006488)
- alg8 (Dolichyl pyrophosphate Glc1Man9GlcNAc2 alpha-1,3-glucosyltransferase): involved in, ISS

double-strand break repair via classical nonhomologous end joining (biological process, GO:0097680)
- lig4 (DNA ligase 4): involved in, ISS

double-strand break repair via homologous recombination (biological process, GO:0000724)
- ANIA_01237: acts upstream of or within, IMP PMID:11212926

eisosome assembly (biological process, GO:0070941)
- ANIA_05217 (Primary component of eisosomes (Eurofung)): acts upstream of or within, IDA PMID:26468899
- ANIA_07683 (MARVEL domain-containing protein): acts upstream of or within, IDA PMID:26468899

emericellamide A biosynthetic process (biological process, GO:1900617)
- easB (Highly reducing polyketide synthase easB): involved in, IMP PMID:18559263
- easC (Acyltransferase easC): acts upstream of or within, IMP PMID:18559263
- easD (Acyl-CoA ligase easD): acts upstream of or within, IMP PMID:18559263

emericellamide biosynthetic process (biological process, GO:1900557)
- easB: involved in, IMP PMID:18559263
- stcA (Norsolorinic acid synthase stcA): acts upstream of or within, IMP PMID:21658102
- easC: acts upstream of or within, IMP PMID:18559263
- orsA: acts upstream of or within, IMP PMID:21658102
- easA (Nonribosomal peptide synthetase easA): acts upstream of or within, IMP PMID:18559263
- easD: acts upstream of or within, IMP PMID:18559263

emericellin biosynthetic process (biological process, GO:1900766)
- napA: acts upstream of or within, IMP PMID:23154967

emodin biosynthetic process (biological process, GO:1900575)
- mdpG: acts upstream of or within, IMP PMID:21658102

endocytosis (biological process, GO:0006897)
- cbf5: acts upstream of or within, IMP PMID:14573468
- ANIA_05020: acts upstream of or within, IMP PMID:18539885
- ANIA_03842 (RAB GTPase Ypt5, putative (AFU_orthologue AFUA_4G08040)): acts upstream of or within, IMP PMID:20534811

endoplasmic reticulum to Golgi vesicle-mediated transport (biological process, GO:0006888)
- ANIA_01845: acts upstream of or within, IMP PMID:16531082

endosome organization (biological process, GO:0007032)
- avaA (Ypt/Rab-type GTPase avaA): acts upstream of or within, IMP PMID:22456509

epigenetic regulation of gene expression (biological process, GO:0040029)
- cclA (COMPASS component cclA): acts upstream of or within, IMP PMID:19448638
- ANIA_01060 ([histone H3]-trimethyl-L-lysine(9) demethylase): involved in, IMP PMID:25712266

ergot alkaloid biosynthetic process (biological process, GO:0035837)
- easC: acts upstream of or within, IMP PMID:21409592

error-free postreplication DNA repair (biological process, GO:0042275)
- rad5 (DNA-dependent ATPase/E3 ubiquitin-protein ligase rad5): involved in, ISS

establishment of cell polarity (biological process, GO:0030010)
- swoF (Glycylpeptide N-tetradecanoyltransferase): acts upstream of or within, IMP PMID:12455958; acts upstream of or within, IMP PMID:9927451
- cbf5: acts upstream of or within, IMP PMID:9927451
- ANIA_00988 (dual-specificity kinase): acts upstream of or within, IMP PMID:23516554
- ANIA_03062 (Uncharacterized protein): acts upstream of or within, IMP PMID:23087372
- ANIA_05973 (non-specific serine/threonine protein kinase): acts upstream of or within, IMP PMID:23472095
- ANIA_01757 (Proteasome subunit alpha type): acts upstream of or within, IGI with AspGD:ASPL0000013276 PMID:17238925
- ANIA_04991 (Phosphatidic acid phosphatase type 2/haloperoxidase domain-containing protein): acts upstream of or within, IMP PMID:11509663
- ANIA_08054 (Proteasome component Pre6, putative (AFU_orthologue AFUA_5G02150)): acts upstream of or within, IGI with AspGD:ASPL0000013276 PMID:17238925
- ANIA_03728 (serine C-palmitoyltransferase): acts upstream of or within, IMP PMID:11509663
- mesA (Protein mesA): acts upstream of or within, IMP PMID:15155805
- bimG: acts upstream of or within, IMP PMID:2544297

establishment of spindle localization (biological process, GO:0051293)
- ANIA_02101 (KAR9-domain-containing protein): acts upstream of or within, IMP PMID:26272919

establishment or maintenance of cell polarity (biological process, GO:0007163)
- hog1: acts upstream of or within, IMP PMID:11918796
- ANIA_05666: acts upstream of or within, IMP PMID:10220889
- ANIA_07487 (Uncharacterized protein): acts upstream of or within, IMP PMID:18005099
- ANIA_05105: acts upstream of or within, IMP PMID:9927451
- ANIA_10853 (Uncharacterized protein): acts upstream of or within, IMP PMID:14998529
- ANIA_06533 (Uncharacterized protein): acts upstream of or within, IMP PMID:10049919
- ANIA_06037: acts upstream of or within, IMP PMID:16798030
- ANIA_05529 (non-specific serine/threonine protein kinase): acts upstream of or within, IMP PMID:18832040; acts upstream of or within, IMP PMID:21741477
- samB (MYND-type zinc finger protein samB): acts upstream of or within, IMP PMID:9427754
- gmt1 (GDP-mannose transporter 1): acts upstream of or within, IMP PMID:20361498

ethanol catabolic process (biological process, GO:0006068)
- alcS: acts upstream of or within, IEP PMID:16531087; acts upstream of or within, IEP PMID:8736527
- alcR: acts upstream of or within, IEP PMID:11988072
- ANIA_08980 (Uncharacterized protein): acts upstream of or within, IEP PMID:8736527
- alcA: acts upstream of or within, IEP PMID:11988072; acts upstream of or within, IDA PMID:3156582
- ANIA_08390 (Plasma membrane ammonium transporter (Ato3), putative (AFU_orthologue AFUA_5G01140)): acts upstream of or within, IEP PMID:16531087
- acpA (Acetate permease A): acts upstream of or within, IEP PMID:16531087

ethanol metabolic process (biological process, GO:0006067)
- aldA: acts upstream of or within, IMP PMID:11102439

eukaryotic translation initiation factor 2 complex assembly (biological process, GO:1905143)
- cdc123 (Translation initiation factor eIF2 assembly protein): involved in, ISS

fatty acid beta-oxidation (biological process, GO:0006635)
- ANIA_06752 (Acyl-coenzyme A oxidase): acts upstream of or within, IMP PMID:20043225

fatty acid beta-oxidation using acyl-CoA dehydrogenase (biological process, GO:0033539)
- ANIA_00824 (Short/branched chain specific acyl-CoA dehydrogenase, mitochondrial): acts upstream of or within, ISA PMID:15554960; acts upstream of or within, IMP PMID:17656140
- ANIA_05916: acts upstream of or within, ISA PMID:15554960
- ANIA_10512 (acetyl-CoA C-acetyltransferase): acts upstream of or within, ISA PMID:15554960

fatty acid beta-oxidation using acyl-CoA oxidase (biological process, GO:0033540)
- ANIA_07111 (Peroxisomal hydratase-dehydrogenase-epimerase): acts upstream of or within, ISO PMID:15554960

fatty acid biosynthetic process (biological process, GO:0006633)
- ANIA_01037: acts upstream of or within, IMP PMID:11352908
- ANIA_09408 (Fatty acid synthase subunit beta): acts upstream of or within, ISA PMID:8962148; acts upstream of or within, IMP PMID:8962148
- ANIA_09407 (Fatty acid synthase subunit alpha): acts upstream of or within, ISA PMID:8962148; acts upstream of or within, IMP PMID:8962148
- ANIA_06126 (Uncharacterized protein): acts upstream of or within, ISA PMID:9871120

fatty acid catabolic process (biological process, GO:0009062)
- ANIA_06279: acts upstream of or within, IMP PMID:9829933
- acuE: acts upstream of or within, IMP PMID:9829933
- acuD: acts upstream of or within, IMP PMID:9829933
- ANIA_07287: acts upstream of or within, IMP PMID:9385142

fatty acid metabolic process (biological process, GO:0006631)
- ANIA_05991 (Peroxisomal ATPase PEX1): acts upstream of or within, IMP PMID:18245820
- ANIA_04056 (Pex N-terminal domain-containing protein): acts upstream of or within, IMP PMID:20236327
- ANIA_00880 (Peroxin-7): acts upstream of or within, IMP PMID:18245820
- ppoA: acts upstream of or within, IDA PMID:24695832
- ANIA_01921 (Microbody (Peroxisome) proliferation protein peroxin 11 (Eurofung)): acts upstream of or within, IMP PMID:18245820
- ANIA_10215 (Peroxisomal targeting signal receptor): acts upstream of or within, IMP PMID:18245820
- ANIA_00257 (Peroxisomal adenine nucleotide transporter 1): acts upstream of or within, IMP PMID:18245820
- ANIA_08280 (AMP-dependent synthetase/ligase domain-containing protein): acts upstream of or within, IMP PMID:20354844
- ANIA_02925 (Peroxisomal ATPase PEX6): acts upstream of or within, IMP PMID:18245820
- ANIA_01511 (Peroxisomal membrane protein PEX13): acts upstream of or within, IMP PMID:18245820

fatty acid oxidation (biological process, GO:0019395)
- ANIA_01921: acts upstream of or within, ISO PMID:16978390

ferric triacetylfusarinine C import into cell (biological process, GO:0015686)
- mirB: acts upstream of or within, IDA PMID:12487628

ferricrocin biosynthetic process (biological process, GO:0031171)
- ANIA_00607: acts upstream of or within, IMP PMID:12828635

filamentous growth of a population of unicellular organisms (biological process, GO:0044182)
- ANIA_07041: acts upstream of or within, IMP PMID:25294314

fumigaclavine C biosynthetic process (biological process, GO:1900809)
- easC: acts upstream of or within, IMP PMID:21409592

fungal-type cell wall biogenesis (biological process, GO:0009272)
- ANIA_03112: acts upstream of or within, IMP PMID:18935967

fungal-type cell wall organization (biological process, GO:0031505)
- orlA: acts upstream of or within, IMP PMID:8809779
- ANIA_01168: acts upstream of or within, IMP PMID:23071589
- ANIA_01189 (Calcium-transporting ATPase): acts upstream of or within, IMP PMID:25118249
- ANIA_07464 (P-type Ca(2+) transporter): acts upstream of or within, IMP PMID:25118249
- ANIA_05105: acts upstream of or within, IMP PMID:19666781
- ANIA_06317: acts upstream of or within, IMP PMID:16468983
- csmA: acts upstream of or within, IMP PMID:10368147; acts upstream of or within, IMP PMID:8810520
- chsC: acts upstream of or within, IGI with AspGD:ASPL0000065260 PMID:10731706
- pkaA: acts upstream of or within, IMP PMID:19648579
- ANIA_00106 (protein kinase C): acts upstream of or within, IMP PMID:17406869; acts upstream of or within, IMP PMID:17986778
- ANIA_08842: acts upstream of or within, IMP PMID:23071589
- ANIA_01459: acts upstream of or within, IMP PMID:19666781
- nudC (Nuclear movement protein nudC): acts upstream of or within, IMP PMID:9307970
- rhoA (GTP-binding protein rhoA): acts upstream of or within, IMP PMID:14643255
- ANIA_03113: acts upstream of or within, IMP PMID:21693196

fungal-type cell wall organization or biogenesis (biological process, GO:0071852)
- ANIA_05660: acts upstream of or within, IMP PMID:21926329

galactitol metabolic process (biological process, GO:0019402)
- ANIA_00942 (L-arabinitol 4-dehydrogenase): acts upstream of or within, IMP PMID:14624333

galactose catabolic process (biological process, GO:0019388)
- ANIA_10550 (Zn(2)-C6 fungal-type domain-containing protein): acts upstream of or within, IMP PMID:26580075
- ANIA_04957 (Galactokinase (AFU_orthologue AFUA_3G10300)): acts upstream of or within, IMP PMID:14624333

galactose metabolic process (biological process, GO:0006012)
- ANIA_04727 (UDP-glucose 4-epimerase): acts upstream of or within, IMP PMID:20211750
- ANIA_03112: acts upstream of or within, IMP PMID:20211750

gamma-aminobutyric acid transport (biological process, GO:0015812)
- ANIA_02962: acts upstream of or within, ISA PMID:10320578; acts upstream of or within, IMP PMID:375001

glucan catabolic process (biological process, GO:0009251)
- exgD (Glucan 1,3-beta-glucosidase D): acts upstream of or within, IDA PMID:16844780; involved in, IDA PMID:16844780
- ANIA_03774 (Alpha/beta superfamily hydrolase, putative (AFU_orthologue AFUA_2G16580)): involved in, IDA PMID:16844780
- LPMO9B (AA9 family lytic polysaccharide monooxygenase B): acts upstream of or within, IDA PMID:16844780; involved in, IDA PMID:16844780
- xgeA (Xyloglucan-specific endo-beta-1,4-glucanase A): acts upstream of or within, IDA PMID:16844780; involved in, IDA PMID:16844780
- agdC (Alpha/beta-glucosidase agdC): acts upstream of or within, IDA PMID:16844780; involved in, IDA PMID:16844780
- bglC (Beta-glucosidase C): acts upstream of or within, IDA PMID:16844780; involved in, IDA PMID:16844780
- exgB (Glucan endo-1,6-beta-glucosidase B): acts upstream of or within, IDA PMID:16844780
- eglA (Endo-beta-1,4-glucanase A): acts upstream of or within, IDA PMID:16844780; involved in, IDA PMID:16844780
- celB (Endo-beta-1,4-glucanase celB): involved in, IDA PMID:16844780
- bglB (Beta-glucosidase B): acts upstream of or within, IDA PMID:16844780; involved in, IDA PMID:16844780
- cbhC (1,4-beta-D-glucan cellobiohydrolase C): acts upstream of or within, IDA PMID:16844780; involved in, IDA PMID:1684480
- eglB (Endo-beta-1,4-glucanase B): acts upstream of or within, IDA PMID:16844780; involved in, IDA PMID:16844780
- btgC (Glucan endo-1,3-beta-glucosidase btgC): acts upstream of or within, IDA PMID:16844780; involved in, IDA PMID:16844780
- cbhB (1,4-beta-D-glucan cellobiohydrolase B): involved in, IDA PMID:1684480

glucan metabolic process (biological process, GO:0044042)
- exgD: acts upstream of or within, RCA PMID:19585695
- exgB: acts upstream of or within, RCA PMID:19585695
- ANIA_04825 (Rhamnogalacturonase A/B/Epimerase-like pectate lyase domain-containing protein): acts upstream of or within, RCA PMID:19585695
- ANIA_08480 (LysM domain-containing protein): acts upstream of or within, RCA PMID:19585695
- ANIA_00779 (Rhamnogalacturonase A/B/Epimerase-like pectate lyase domain-containing protein): acts upstream of or within, RCA PMID:19585695

gluconeogenesis (biological process, GO:0006094)
- gpdA: acts upstream of or within, ISA PMID:3066699

glutathione biosynthetic process (biological process, GO:0006750)
- ANIA_00932: acts upstream of or within, IMP PMID:19171936

glycerol metabolic process (biological process, GO:0006071)
- ANIA_05563: acts upstream of or within, IMP PMID:12823816
- ANIA_05589 (glycerol kinase): acts upstream of or within, IMP PMID:2033381

glycolytic process (biological process, GO:0006096)
- gpdA: acts upstream of or within, ISA PMID:3066699
- ANIA_01202 (Nudix hydrolase domain-containing protein): acts upstream of or within, IMP PMID:24018665

glyoxylate cycle (biological process, GO:0006097)
- acuE: acts upstream of or within, IMP PMID:3622

hyphal growth (biological process, GO:0030448)
- ANIA_00640: acts upstream of or within, IMP PMID:17409079
- rri1: acts upstream of or within, IMP PMID:12864854
- bud32: acts upstream of or within, IMP PMID:23104571
- ANIA_07077 (Uncharacterized protein): acts upstream of or within, IMP PMID:19443549
- ANIA_05105: acts upstream of or within, IMP PMID:19666781
- ANIA_08021: acts upstream of or within, IMP PMID:14993324
- ANIA_10853: acts upstream of or within, IMP PMID:14998529
- ANIA_04570: acts upstream of or within, IMP PMID:22783880
- ANIA_10647 (Uncharacterized protein): acts upstream of or within, IMP PMID:15465388
- ANIA_06688: acts upstream of or within, IMP PMID:22247265
- ANIA_06317: acts upstream of or within, IMP PMID:16468983
- csmA: acts upstream of or within, IMP PMID:10368147
- hymA: acts upstream of or within, IMP PMID:8969518
- chsC: acts upstream of or within, IGI with AspGD:ASPL0000065260 PMID:18651309
- ANIA_06533: acts upstream of or within, IMP PMID:9504915
- ANIA_06037: acts upstream of or within, IMP PMID:16798030
- ANIA_01459: acts upstream of or within, IMP PMID:19666781
- plkA: acts upstream of or within, IMP PMID:22140227
- chsB: acts upstream of or within, IMP PMID:19411617; acts upstream of or within, IMP PMID:8953267
- ANIA_08862 (Aspergillus nidulans myosin V homolog (Eurofung)): acts upstream of or within, IMP PMID:22359575
- mesA: acts upstream of or within, IMP PMID:15155805
- ANIA_03112: acts upstream of or within, IMP PMID:21693196
- rhoA: acts upstream of or within, IMP PMID:14643255
- ANIA_04667: acts upstream of or within, IMP PMID:19949047

hypoxanthine transport (biological process, GO:0035344)
- azgA (Uncharacterized protein): acts upstream of or within, IMP PMID:6025432

initial mitotic spindle pole body separation (biological process, GO:0000073)
- bimC (Kinesin-like protein bimC): acts upstream of or within, IMP PMID:2138511

intra-Golgi vesicle-mediated transport (biological process, GO:0006891)
- ANIA_11500 (Trafficking protein particle complex subunit 2/Sedlin, putative (Eurofung)): acts upstream of or within, IC PMID:25831508
- ANIA_10826 (Transport protein particle (TRAPP) complex subunit TRS33, putative (Eurofung)): acts upstream of or within, IC PMID:25831508
- ANIA_01038 (TMEM1 family protein, putative (AFU_orthologue AFUA_1G12540)): acts upstream of or within, IC PMID:25831508
- ANIA_06533: acts upstream of or within, IC PMID:25831508
- ANIA_09086 (Trafficking protein particle complex subunit BET3): acts upstream of or within, IC PMID:25831508
- ANIA_08828 (Trafficking protein particle complex subunit): acts upstream of or within, IC PMID:25831508

intracellular accumulation of glycerol (biological process, GO:0006973)
- ANIA_05563: acts upstream of or within, IDA PMID:12823816

intracellular calcium ion homeostasis (biological process, GO:0006874)
- ANIA_08830 (non-specific serine/threonine protein kinase): acts upstream of or within, IGI with AspGD:ASPL0000035285, AspGD:ASPL0000059437, AspGD:ASPL0000076977 PMID:20438880
- ANIA_01189: acts upstream of or within, IGI with AspGD:ASPL0000076977 PMID:20438880; acts upstream of or within, IMP PMID:20438880
- ANIA_04920 (Calcium-transporting ATPase): acts upstream of or within, IGI with AspGD:ASPL0000059437 PMID:20438880; acts upstream of or within, IMP PMID:20438880
- ANIA_05529: acts upstream of or within, IMP PMID:18832040
- ANIA_02919: acts upstream of or within, IGI with AspGD:ASPL0000059437, AspGD:ASPL0000076133, AspGD:ASPL0000076977 PMID:20438880

intracellular copper ion homeostasis (biological process, GO:0006878)
- ANIA_06107 (Uncharacterized protein): acts upstream of or within, IMP PMID:17601488

intracellular iron ion homeostasis (biological process, GO:0006879)
- sreA (GATA-type transcription factor sreA): acts upstream of or within, IMP PMID:11555288
- sidA: acts upstream of or within, IMP PMID:12828635
- ANIA_08251 (BZIP domain-containing protein): acts upstream of or within, IMP PMID:17568774
- ANIA_07662 (ferric-chelate reductase (NADPH)): acts upstream of or within, IEP PMID:12406779; acts upstream of or within, ISA PMID:12406779

intracellular phosphate ion homeostasis (biological process, GO:0030643)
- ANIA_05156: acts upstream of or within, IGI with AspGD:ASPL0000014541, AspGD:ASPL0000015511 PMID:15247298; acts upstream of or within, IMP PMID:15247298; acts upstream of or within, IPI with AspGD:ASPL0000014541 PMID:15247298
- ANIA_08271 (BHLH domain-containing protein): acts upstream of or within, IGI with AspGD:ASPL0000029392 PMID:15247298

intracellular potassium ion homeostasis (biological process, GO:0030007)
- ANIA_05583 (C2H2-type domain-containing protein): acts upstream of or within, IMP PMID:25626364

intracellular protein localization (biological process, GO:0008104)
- ANIA_05217: acts upstream of or within, IMP PMID:20693301

intracellular signal transduction (biological process, GO:0035556)
- imeB: involved in, IMP PMID:19210625
- ANIA_05666: acts upstream of or within, IMP PMID:10220889
- cmkA: acts upstream of or within, IDA PMID:9013558
- flbA: acts upstream of or within, IMP PMID:7830576

iron ion transport (biological process, GO:0006826)
- mirA (Siderophore iron transporter mirA): acts upstream of or within, IMP PMID:12487628

iron-sulfur cluster assembly (biological process, GO:0016226)
- nar1 (Cytosolic Fe-S cluster assembly factor nar1): involved in, ISS

late endosome to vacuole transport via multivesicular body sorting pathway (biological process, GO:0032511)
- ANIA_09396 (SNF7 family protein Fti1/Did2, putative (AFU_orthologue AFUA_3G04060)): acts upstream of or within, IMP PMID:20362686

long-chain fatty acid catabolic process (biological process, GO:0042758)
- ANIA_06752: acts upstream of or within, IMP PMID:20043225
- ANIA_07050 (Zn(2)-C6 fungal-type domain-containing protein): acts upstream of or within, IMP PMID:16682457

long-chain fatty acid metabolic process (biological process, GO:0001676)
- swoF: involved in, IC PMID:12455958

mRNA 3'-end processing (biological process, GO:0031124)
- ANIA_05694: acts upstream of or within, IMP PMID:22547684

mRNA catabolic process (biological process, GO:0006402)
- ANIA_05694: acts upstream of or within, IMP PMID:22547684

mRNA cis splicing, via spliceosome (biological process, GO:0045292)
- cwc2 (Pre-mRNA-splicing factor cwc2): involved in, ISS

mRNA splicing, via spliceosome (biological process, GO:0000398)
- cwc15 (Pre-mRNA-splicing factor cwc15): involved in, ISS

mRNA stabilization (biological process, GO:0048255)
- ANIA_06695: acts upstream of or within, IMP PMID:16963627

maltose metabolic process (biological process, GO:0000023)
- ANIA_08953 (Alpha/beta-glucosidase agdC): acts upstream of or within, IDA PMID:11872475

mannan catabolic process (biological process, GO:0046355)
- manC (Mannan endo-1,4-beta-mannosidase C): acts upstream of or within, IDA PMID:16844780; acts upstream of or within, IDA PMID:21867780; involved in, IDA PMID:16844780
- manB (Mannan endo-1,4-beta-mannosidase B): acts upstream of or within, IDA PMID:16844780; involved in, IDA PMID:16844780
- aglC (Alpha-galactosidase C): acts upstream of or within, IDA PMID:16844780; involved in, IDA PMID:16844780
- aglD (Alpha-galactosidase D): acts upstream of or within, IDA PMID:16844780; involved in, IDA PMID:16844780
- manA (Mannan endo-1,4-beta-mannosidase A): involved in, IDA PMID:16844780
- mndB (Beta-mannosidase B): involved in, IDA PMID:16844780

meiotic cell cycle (biological process, GO:0051321)
- tubB: acts upstream of or within, IMP PMID:1936991

metula development (biological process, GO:0070789)
- nudA: acts upstream of or within, IMP PMID:10821171

microtubule cytoskeleton organization (biological process, GO:0000226)
- apsA: acts upstream of or within, IGI with AspGD:ASPL0000033533 PMID:16105883; acts upstream of or within, IMP PMID:16105883
- ANIA_02101: acts upstream of or within, IMP PMID:26272919

microtubule depolymerization (biological process, GO:0007019)
- benA (Tubulin beta-1 chain): acts upstream of or within, IMP PMID:7018696
- kipB (Kinesin-like protein): acts upstream of or within, IMP PMID:15189985

microtubule nucleation by spindle pole body (biological process, GO:0051417)
- ANIA_03062: acts upstream of or within, IMP PMID:23087372
- mipA: acts upstream of or within, IMP PMID:2194669

microtubule polymerization (biological process, GO:0046785)
- tubA (Tubulin alpha-1 chain): acts upstream of or within, IMP PMID:6381507
- alpA (TOG domain-containing protein): acts upstream of or within, IDA PMID:24101725

microtubule-based movement (biological process, GO:0007018)
- uncA (Kinesin family protein (AFU_orthologue AFUA_2G14730)): acts upstream of or within, ISM PMID:19037104

microtubule-based process (biological process, GO:0007017)
- benA: acts upstream of or within, ISO PMID:2959591
- tubC (Tubulin beta-2 chain): acts upstream of or within, ISO PMID:2959591

mitochondrial electron transport, NADH to ubiquinone (biological process, GO:0006120)
- ANID_20008 (NADH-ubiquinone oxidoreductase chain 4): acts upstream of or within, ISO PMID:2530353
- ANID_20000 (NADH-ubiquinone oxidoreductase chain 4L): acts upstream of or within, ISO PMID:2530353
- ANID_20002 (NADH-ubiquinone oxidoreductase chain 2): acts upstream of or within, ISO PMID:2530353
- ANID_20018 (NADH-ubiquinone oxidoreductase chain 3): acts upstream of or within, ISO PMID:2530353
- ANID_20007 (NADH-ubiquinone oxidoreductase chain 1): acts upstream of or within, ISO PMID:2530353
- ANID_20001 (NADH-ubiquinone oxidoreductase chain 5): acts upstream of or within, ISO PMID:2530353

mitochondrial electron transport, cytochrome c to oxygen (biological process, GO:0006123)
- ANID_20019 (Cytochrome c oxidase subunit 2): acts upstream of or within, ISO PMID:6253835

mitochondrial electron transport, ubiquinol to cytochrome c (biological process, GO:0006122)
- ANID_20005 (Cytochrome b): acts upstream of or within, ISO PMID:7034966; acts upstream of or within, ISO PMID:6253835

mitochondrial transport (biological process, GO:0006839)
- ANIA_08881 (Mitochondrial thiamine pyrophosphate carrier 1): acts upstream of or within, ISA PMID:9773270

mitotic cell cycle (biological process, GO:0000278)
- ANIA_07296: acts upstream of or within, IMP PMID:8375649
- sudA: acts upstream of or within, IGI with AspGD:ASPL0000065875 PMID:8849887; acts upstream of or within, IMP PMID:8849887
- mipA: acts upstream of or within, IMP PMID:2194669

mitotic chromosome condensation (biological process, GO:0007076)
- ANIA_05899 (Chromosome segregation protein sudA): acts upstream of or within, IMP PMID:12482970

mitotic intra-S DNA damage checkpoint signaling (biological process, GO:0031573)
- ANIA_06044: acts upstream of or within, IGI with AspGD:ASPL0000066809 PMID:15342504

mitotic recombination (biological process, GO:0006312)
- ANIA_06975: acts upstream of or within, IMP PMID:1102911; acts upstream of or within, IMP PMID:5433766
- uvsH: acts upstream of or within, IMP PMID:17657356
- ANIA_01237: acts upstream of or within, IMP PMID:5433766

mitotic sister chromatid biorientation (biological process, GO:1990758)
- ndc80 (Probable kinetochore protein ndc80): involved in, ISS

mitotic sister chromatid segregation (biological process, GO:0000070)
- benA: acts upstream of or within, IMP PMID:7018696

mitotic spindle assembly (biological process, GO:0090307)
- klpA (Kinesin-like protein klpA): acts upstream of or within, IMP PMID:11598200

mitotic spindle assembly checkpoint signaling (biological process, GO:0007094)
- ANIA_02439 (Uncharacterized protein): acts upstream of or within, ISS PMID:9584089
- ANIA_03946 (Uncharacterized protein): acts upstream of or within, ISS PMID:9584089

mitotic spindle disassembly (biological process, GO:0051228)
- benA: acts upstream of or within, IMP PMID:6381507
- bimC: acts upstream of or within, IMP PMID:2138511

mitotic spindle elongation (biological process, GO:0000022)
- plkA: acts upstream of or within, IMP PMID:15659171
- bimG: acts upstream of or within, IMP PMID:2544297

modified amino acid catabolic process (biological process, GO:0042219)
- ANIA_08123 (FAD dependent oxidoreductase domain-containing protein): acts upstream of or within, IEP PMID:12375102

molybdopterin cofactor biosynthetic process (biological process, GO:0032324)
- ANIA_00947 (Radical SAM core domain-containing protein): acts upstream of or within, IMP PMID:9353296
- cnxH: acts upstream of or within, IMP PMID:10383438
- cnxG: acts upstream of or within, IMP PMID:10383438

monoatomic anion transport (biological process, GO:0006820)
- ANIA_02251 (UPF0187 domain membrane protein (AFU_orthologue AFUA_5G06660)): acts upstream of or within, IDA PMID:21596151

monoatomic cation homeostasis (biological process, GO:0055080)
- ANIA_02919: acts upstream of or within, IMP PMID:18471095

monodictyphenone biosynthetic process (biological process, GO:1900815)
- mdpF (Atrochrysone carboxyl ACP thioesterase): acts upstream of or within, IMP PMID:20139316
- mdpK (Oxidoreductase mdpK): acts upstream of or within, IMP PMID:20139316
- mdpG: acts upstream of or within, IMP PMID:20139316
- mdpE (Monodictyphenone cluster transcription factor): acts upstream of or within, IMP PMID:20139316
- mdpL (Baeyer-Villiger oxidase mdpL): acts upstream of or within, IMP PMID:20139316
- stcA: acts upstream of or within, IMP PMID:21658102
- mdpB (Scytalone dehydratase-like protein mdpB): acts upstream of or within, IMP PMID:20139316
- orsA: acts upstream of or within, IMP PMID:21658102
- mdpD (FAD-dependent monooxygenase mdpD): acts upstream of or within, IMP PMID:20139316

monodictyphenone metabolic process (biological process, GO:1900813)
- mdpG: acts upstream of or within, IMP PMID:21658102

negative regulation of DNA-templated transcription (biological process, GO:0045892)
- ANIA_04034: acts upstream of or within, IMP PMID:11243777
- steA (Transcription factor steA): involved in, IMP PMID:10792717
- nmrA (Nitrogen metabolite repression protein nmrA): involved in, IMP PMID:9537404
- ANIA_06492: acts upstream of or within, IMP PMID:11243777
- creA: involved in, IMP PMID:18420433

negative regulation of G2/M transition of mitotic cell cycle (biological process, GO:0010972)
- ANIA_05822 (Protein kinase domain-containing protein): involved in, IGI with AspGD:ASPL0000011155, AspGD:ASPL0000012068 PMID:9009279; involved in, IMP PMID:8670863

Organism: Aspergillus nidulans FGSC A4
